Organism: Homo sapiens
Source: DSigDB
Evidence: ChEMBL activity

Targets (3):
- DRD1 (dopamine receptor D1): Potency 562.3 nM
- CYP3A4 (cytochrome P450 family 3 subfamily A member 4): AC50 5011.87 nM; Potency 5011.9 nM
- CYP2D6 (cytochrome P450 family 2 subfamily D member 6 (gene/pseudogene)): Potency 6309.6 nM; AC50 6309.57 nM

Compound: Norclozapine
